# tRNA pseudouridine(38/39) synthase activity

Organism: Macaca mulatta
Source: Gene Ontology annotations
Aspect: molecular function
Evidence codes: IEA electronic annotation

Catalysis of the reaction: uridine(38/39) in tRNA = pseudouridine(38/39) in tRNA. Modifies uridine(38) and/or uridine(39) in tRNA.

Genes annotated directly (1):
- PUS3 (pseudouridine synthase 3): enables, IEA

Identifier: GO:0160154
Parent terms: is a tRNA pseudouridine synthase activity
